Gene set: PMC10705747__F6
Species: Homo sapiens
Database: Harmonizome dataset PFOCR Pathway Figure Associations 2024
Description: CBD’s neuroprotective mechanism in ABeta-induced impairments (Pathway Figure Optical Character Recognition, )
Study: PMC10705747
Link: https://pfocr.wikipathways.org/figures/PMC10705747__F6.html
Set type: pathway
Association: protein-pathway associations extracted from figures in published literature
Measurement: association by literature curation

Genes (7):
BDNF, CTSC, GDNF, GRN, PLCG2, PRDX2, SLAMF8
